Organism: Canis lupus familiaris
Source: Gene Ontology annotations
Aspect: molecular function
Evidence codes: IBA biological aspect of ancestor; IEA electronic annotation

Genes annotated directly (1):
- CSF3 (colony stimulating factor 3): enables, IBA; IEA

GO term: granulocyte colony-stimulating factor receptor binding
Binding to a granulocyte colony-stimulating factor receptor.
Identifier: GO:0005130
Synonyms: G-CSF receptor ligand; GC-SF receptor ligand; granulocyte colony stimulating factor receptor binding
Parent terms: is a cytokine receptor binding; is a growth factor receptor binding
